GO term: neurotensin receptor activity, non-G protein-coupled
Species: Mus musculus
Database: Gene Ontology annotations
Description: Combining with neurotensin, a neuropeptide active in the central and peripheral nervous system in mammals, and transmitting the signal from one side of the membrane to the other by a mechanism independent of coupling to G proteins.
Identifier: GO:0030379
Synonyms: neurotensin receptor activity, non G protein coupled; neurotensin receptor activity, non-G-protein coupled; non G protein coupled neurotensin receptor activity; non-G-protein coupled neurotensin receptor activity; non-G-protein-coupled neurotensin receptor activity
Parent terms: is a transmembrane signaling receptor activity
Aspect: molecular function
Evidence codes: ISO sequence orthology

Genes annotated directly (1):
- Sort1 (sortilin 1): enables, ISO
